# active transmembrane transporter activity

Organism: Homo sapiens
Source: Harmonizome dataset GO Molecular Function Annotations 2015
Set type: molecular function

Catalysis of the transfer of a specific substance or related group of substances from one side of a membrane to the other, up the solute's concentration gradient. The transporter binds the solute and undergoes a series of conformational changes. Transport works equally well in either direction. (Gene Ontology, GO_0022804)

Genes (296):
ABCA1, ABCA10, ABCA12, ABCA13, ABCA2, ABCA3, ABCA4, ABCA5, ABCA6, ABCA7, ABCA8, ABCA9, ABCB1, ABCB10, ABCB11, ABCB4, ABCB5, ABCB6, ABCB7, ABCB8, ABCB9, ABCC1, ABCC10, ABCC11, ABCC12,
ABCC2, ABCC3, ABCC4, ABCC5, ABCC6, ABCC8, ABCC9, ABCD1, ABCD2, ABCD3, ABCD4, ABCG1, ABCG2, ANKH, AQP9, ATP12A, ATP1A1, ATP1A2, ATP1A3, ATP1A4, ATP1B1, ATP1B2, ATP1B3, ATP2A1, ATP2A2,
ATP2A3, ATP2B1, ATP2B2, ATP2B3, ATP2B4, ATP2C1, ATP2C2, ATP4A, ATP4B, ATP5F1A, ATP5F1B, ATP5F1C, ATP5F1D, ATP5F1E, ATP5PB, ATP5PO, ATP6AP1, ATP6AP1L, ATP6V0A1, ATP6V0A2, ATP6V0A4, ATP6V0C, ATP6V0D1, ATP6V0E1, ATP6V0E2,
ATP6V1A, ATP6V1B2, ATP6V1C1, ATP6V1C2, ATP6V1D, ATP6V1E1, ATP6V1E2, ATP6V1F, ATP6V1G1, ATP6V1G2, ATP6V1G3, ATP6V1H, ATP7A, ATP7B, ATP8A1, CDH17, CFTR, CLCN3, CLCN4, CLCN5, CLCN6, CLCN7, FXYD2, MCU, MFSD2A,
PCYOX1, SEC61G, SLC10A1, SLC10A2, SLC10A3, SLC10A4, SLC10A5, SLC10A6, SLC10A7, SLC11A1, SLC11A2, SLC12A1, SLC12A2, SLC12A3, SLC12A4, SLC12A5, SLC12A6, SLC12A7, SLC12A8, SLC12A9, SLC13A1, SLC13A2, SLC13A3, SLC13A4, SLC13A5,
SLC15A1, SLC15A2, SLC15A3, SLC15A4, SLC15A5, SLC16A1, SLC16A11, SLC16A12, SLC16A13, SLC16A14, SLC16A2, SLC16A3, SLC16A4, SLC16A5, SLC16A6, SLC16A7, SLC16A8, SLC16A9, SLC17A1, SLC17A2, SLC17A3, SLC17A4, SLC17A5, SLC17A6, SLC17A7,
SLC17A8, SLC18A1, SLC18A2, SLC1A1, SLC1A2, SLC1A3, SLC1A4, SLC1A5, SLC1A6, SLC1A7, SLC20A1, SLC20A2, SLC22A1, SLC22A11, SLC22A16, SLC22A3, SLC22A4, SLC22A5, SLC22A6, SLC22A7, SLC22A8, SLC22A9, SLC23A1, SLC23A2, SLC24A1,
SLC24A2, SLC24A3, SLC24A4, SLC24A5, SLC25A11, SLC25A16, SLC25A18, SLC25A22, SLC25A3, SLC25A6, SLC26A1, SLC26A10P, SLC26A11, SLC26A2, SLC26A3, SLC26A4, SLC26A5, SLC26A6, SLC26A7, SLC26A8, SLC26A9, SLC28A1, SLC28A2, SLC28A3, SLC29A4,
SLC2A10, SLC2A9, SLC32A1, SLC33A1, SLC33A2, SLC34A1, SLC34A2, SLC34A3, SLC35A1, SLC35A2, SLC35A3, SLC35A4, SLC35A5, SLC36A1, SLC36A2, SLC36A3, SLC36A4, SLC38A1, SLC38A2, SLC38A3, SLC38A4, SLC3A2, SLC46A2, SLC47A1, SLC47A2,
SLC4A1, SLC4A10, SLC4A11, SLC4A2, SLC4A3, SLC4A4, SLC4A5, SLC4A7, SLC4A8, SLC4A9, SLC5A1, SLC5A11, SLC5A12, SLC5A2, SLC5A4, SLC5A5, SLC5A6, SLC5A7, SLC5A8, SLC60A2, SLC67A1, SLC6A1, SLC6A11, SLC6A12, SLC6A13,
SLC6A14, SLC6A15, SLC6A16, SLC6A17, SLC6A18, SLC6A19, SLC6A2, SLC6A20, SLC6A3, SLC6A4, SLC6A5, SLC6A6, SLC6A7, SLC6A8, SLC6A9, SLC7A11, SLC7A6, SLC8A1, SLC8A2, SLC8A3, SLC8B1, SLC9A1, SLC9A2, SLC9A3, SLC9A4,
SLC9A5, SLC9A6, SLC9A7, SLC9A8, SLC9A9, SLC9B1, SLC9B2, SLC9C1, SLC9C2, SLC9D1, SLCO1B1, SLCO2B1, TAP1, TAP2, TAPBP, TCIRG1, TIMM17A, TIMM17B, TIMM23, TIMM44, TOMM20

Link: http://amigo.geneontology.org/amigo/term/GO:0022804
